# arcus senilis

Organism: Xenopus laevis
Source: Alliance of Genome Resources disease annotations
Evidence codes: IEA electronic annotation

A corneal disease in which there is a deposition of phospholipid and cholesterol in the corneal stroma and anterior sclera.

Associated genes (2):
- kera.L (keratocan L homeolog): implicated via orthology, IEA based on KERA (Hsa)
- kera.S (keratocan S homeolog): implicated via orthology, IEA based on KERA (Hsa)

Identifier: DOID:11342
Synonyms: Arcus Corneae; arcus of cornea; Corneal Arcus
Parent terms: is a corneal degeneration; is a Corneal Opacity
